GATA2 (GATA binding protein 2)
Homo sapiens, ChEA3 tissue library, heart

Content: genes co-expressed with the factor in samples of this tissue

Co-expressed genes (300):
NFKBIA, PPP1R12C, SLC15A3, CARD10, HPCAL1, BAIAP2, PKN3, ABI3, USHBP1, POU6F1, AGFG2, TRIP10, AKAP8, CASKIN2, FXR2, MAP3K6, ANXA11, ACADVL, MARK2, FBRSL1, CHRD, PDE4A, SH2D3C, SEMA3G, ANKS1A,
CBFA2T3, ITPK1, TUFM, SLC49A3, APOL3, TNS2, CYYR1, GMPR, MAP3K3, MAPKAPK2, TLE5, MRPS15, TMEM53, MRPS11, MRPL53, ECSIT, MYH14, IMP4, RIN3, SLC48A1, TTC38, RASGRP2, HMCES, ARAF, MOCS1,
TAFAZZIN, SLC25A42, STARD8, MIR1199, CHRAC1, PDK2, POMGNT1, TNFRSF25, NDUFA3, GIMAP5, YBX3, SEPTIN4, NHERF2, IPO13, HYAL2, CRACDL, ZNF576, HSPA12B, LENG1, KIF1C, MAP3K10, UBN1, NDRG4, FES, CPAMD8,
C2CD2L, CDIP1, TNFSF12, RAP1A, ECH1, EPN2, PITPNM1, PDE2A, PTPN5, SPG7, TACO1, COPS6, TJAP1, PYCR2, TAMALIN, NUBP1, DNAJA3, ADGRG1, RAD23A, RGCC, LRPAP1, ARRDC2, PHF2, CCDC159, MAT2B,
TCHP, INPP5K, DUS1L, MTMR14, PPP6R2, ULK3, EIF1, ABTB1, TWF2, TPO, OGDH, SHARPIN, UBE2M, AIFM2, ARPC5L, ESRRA, TMEM120A, STOML2, ROBO4, CLTB, PPP1R3F, DOCK6, UQCRC1, HIP1R, SLC4A3,
GALNT18, STIMATE-MUSTN1, PCYT2, SLC6A8, MAP7D1, HDAC11, MAPKAPK3, IL15RA, INTS11, RNF130, KANK3, TIMM50, PARVB, TMEM204, ETFB, SNCG, TBC1D22A, CD300LG, BCL7B, TAF1C, MUL1, KLC1, DNM2, ZNF276, RERE,
DDX51, SPATA2, MRPS10, RP11-2C24.9, SIRT2, PPIL2, ESAM, IL17RC, ZNF76, TSPYL2, RTF2, UBE2F, MFGE8, FAM107A, PNPLA2, TMEM109, DYNC1I1, INPP5D, MLX, CALCOCO2, SPTBN4, CYP4B1, WDTC1, PITPNM2, RFX1,
EFHD1, RBM17, SNX15, CPNE2, LPIN3, EEPD1, STX4, RAPGEF3, MCF2L, CCND3, GUCD1, CTNNBL1, DAZAP1, MFSD6, IFRD2, CLASRP, FGD3, ACO2, IFI27, ATOH8, ADAM15, CD79B, FBXO31, PLA2G4B, ADA,
CDC42EP4, HDDC2, ARHGEF10L, DHRS12, TMEM219, ADAMTSL5, TINAGL1, EIF2B4, TBC1D25, ILKAP, MIER2, MTIF3, LRP5L, SELP, ZBTB17, PACSIN2, MARCHF9, WDR45, ZFYVE21, RP11-343C2.11, DMPK, CBX7, TMEM143, CCDC124, DENND4B,
FLT4, CIAO3, SUN2, TIMM44, SHROOM1, ATN1, IRF7, SLC12A7, FUZ, HLA-DRB1, AIFM1, ITGA7, ZBTB47, DRC4, TSPAN18, RPUSD4, PACSIN3, MTFR1L, FCSK, HTRA2, VIT, INPP5E, SLCO2A1, PPP1R13L, ENKD1,
SUPV3L1, AC255361.1, MAF1, TMEM127, EEFSEC, MRPL47, NUB1, SCAMP3, CNDP2, MEF2D, ITGB4, UQCR10, SRPK3, SEMA6C, HEXD, MMRN2, FLT3LG, PNPLA7, PSMB7, CCDC69, FBXW5, ZFAND2B, BSG, MBD6, SLC17A7,
TFEB, MBD2, KAT5, HOOK2, AUP1, ZER1, EGFL7, GPIHBP1, E2F6, TXNRD2, SCARF1, BOLA3, SCO2, AIF1L, SLC52A3, HSD17B1, RNF31, SGF29, CAMTA1, PMVK, PEBP1, BTNL9, VSIR, GFAP, ATP2A3
